adult sex peptide sensory neuron of uterus
Drosophila melanogaster, Alliance of Genome Resources curated wild-type expression

Adult sex peptide sensory neuron with its cell body on the uterus (Hasemeyer et al., 2009; Yang et al., 2009). There are three of these cells on each side of the uterus (Hasemeyer et al., 2009; Yang et al., 2009). Their axons project to the abdominal ganglion (Yang et al., 2009). In addition to the sex peptide receptor (SPR), they also express the sugar receptor Gr43a, allowing them to detect fructose in the seminal fluid (Miyamoto and Amrein, 2014).

Identifier: FBbt:00049945
Parent terms: is a adult sex peptide sensory neuron

Genes expressed here (2):
- fru (fruitless): (adult stage, in situ reporter) PMID:19249272
- ppk (pickpocket): (adult stage, in situ reporter) PMID:19249272
